# embryonic fibroblast cell line

Organism: Homo sapiens
Source: Harmonizome dataset TISSUES Text-mining Tissue Protein Expression Evidence Scores
Set type: tissue
Association: protein-tissue associations from automated text-mining of biomedical literature
Measurement: association by text-mining

Genes (1644):
HRAS, SRC, GRP, ZHX2, ALPL, ALPG, ALPP, FGF1, FOS, RUNX2, BGLAP, INS, AKT1, FN1, JUN, BMP2, KRAS, FGF2, PSMC6, CDC42, MCF2, IGF1, RAC3, RAC1, SP7,
TGFB1, EGFR, GRB2, INSR, CCND1, PLEK, IBSP, ABL1, TP53, MAPK14, PDGFB, CDK2, PLCG1, SPP1, VCL, ERBB2, TNF, TRAF3, SRF, NGF, RET, PTH, ODC1, TNFRSF11B, KNG1,
FES, NRAS, CRK, CSF1R, GLB1, CDKN1A, RASA1, PXN, FGF4, MYC, IRS1, NMB, COL1A2, EWSR1, RAP2B, CDK4, RRAS2, PTPN11, PPARG, RALGDS, RAB1B, SAR1A, ARF3, CASP3, KRT3,
IL6, FGFR2, ALB, RHOB, CTSL, MDM2, DHFR, MAPK8, COL1A1, STAT3, IFITM1, PTGS2, GSTA4, EGR1, GSTA2, GSTA3, CREB1, GSTA1, CBL, JAK2, BMP4, CEBPD, CDKN2A, HSPA4, PLA2G1B,
VAV1, EIF2S1, IGF1R, GRPR, NMBR, RALA, GJA1, IL1A, RPS6, MARCKS, CSK, MYOD1, CALM2, WNT3A, CALM1, PTPN12, CALM3, JUND, RPS6KB1, CLNS1A, PTPRD, RAPGEF1, LOX, TSG101, PRKD1,
PARP1, PTPN3, FOSL1, RASD1, ACTG1, TNFSF11, RAP1A, PITPNB, GOLGA5, PTHLH, ADCY2, CDH2, CDKN1B, PLG, ACP3, NR3C1, PAK1, ABCB1, PTPA, RACK1, MSX2, ETS1, GAS1, PDE12, SEBOX,
CAV1, FYN, RRAS, HNRNPU, PITPNA, E2F4, ARAF, TF, FGFR1, NPM1, ESR1, STAT1, MTOR, IL1B, MET, MAPK1, EIF3A, CAT, PTN, ALK, RAC2, BMP7, GHR, RB1, LGALS4,
PKN1, GNA15, SURF6, LRRC8C, NFKBIA, CFTR, MMP2, GNA11, EIF4E, H3-7, CHKA, ACTB, GSN, NOG, H3-3B, H3-3A, ARHGAP1, BAX, CLOCK, AXL, CSF1, HDAC9, MAPK9, HGF, ETS2,
SP1, CCNB1, EPS8, RELA, HDAC1, ERBB3, IRF2, MAPK3, FLI1, CCNT1, ATF4, IFNA1, PDGFA, TPM1, PDGFRB, NPNT, NTRK1, RNASEL, CDK20, LPL, DLX5, MYOG, SLC20A2, CFD, KHDRBS1,
FOSB, PCNA, CRYAB, BMP3, IL3, CD44, TIAM1, SOD2, VDR, ERBB4, CTTN, GAS6, IVL, STK17B, DNAH8, SOS1, GNAQ, PXT1, IGF2, CDK1, ETV4, ABCG2, MMP9, LCK, IRF1,
AKAP13, NFIC, TUBA1A, MSN, RBM22, RAB10, JAK1, PTK2, DDIT3, CCND3, FMN1, FRS2, BMP6, TSPO, RHOQ, GSK3B, CENPV, XPO1, H4C3, H4C2, H4C1, H4C6, H4C5, H4C4, H4C12,
H4C11, H4C9, H4C8, H4C15, H4C14, FGR, H4C13, H4C16, EZR, TRPC7, SLC6A6, MMP13, HDGF, H2AX, TEK, SMAD2, SPARC, IL2, ECT2, TYRO3, GADD45A, GAPDH, ERVW-1, ITGB1, DKK1,
MAP4K5, CDK6, KAT2B, REL, MYB, ADRB3, MAX, TOB1, PTGS1, ANXA5, CSNK2A1, NTRK3, EEF1A1, PER2, ELAVL1, DOCK1, PTH1R, RDX, CEBPB, TGM2, PLK4, MBTPS1, PTS, ARHGAP35, CRKL,
SMAD5, TCF3, MAP2K1, PRP4K, LRPAP1, MARK2, S100A6, RMDN1, CCDC25, FBXO30, FABP4, MX1, LGSN, TLK1, OSM, PVR, CD22, SIRT1, ZNF384, EPS15, CSN1S1, NF2, LRP5, CDC25A, JAG1,
EPHA8, STAT5B, ARHGEF7, LPO, PTEN, MYF6, HBEGF, CDH11, JUNB, NUDT16L1, EIF2AK2, BTG2, PLAU, ID1, CCN2, STK4, MIXL1, AKAP12, ATM, LGALS3, NTF3, GAS2, ANK1, NGFR, CASR,
CENPW, UNG, FASN, TMEM143, FGF7, ASAP1, PRKD3, HMGB3, CD34, BTAF1, PLAA, GLI1, ZFP36, USF1, LEF1, EIF4EBP1, AKT2, PRMT7, TNC, HSP90AA1, DNMT3B, TXN, EEF2, AZU1, MGAM,
DCUN1D5, USP5, EFCAB6, RNASEH2A, MBP, NFATC1, PTCH1, PRDX5, PHEX, SDC2, CREBBP, MYBL2, WNT10B, ELF4, MX2, SPIN1, RGL2, TNS1, TFPI, TFG, TIMP1, SLC20A1, TXLNG, CTNND2, CSF2,
AMFR, NFIX, KANK3, TFRC, CDH1, PEX19, NUCLEOLIN, PBX1, CTSB, TPR, MAP3K12, KITLG, PPP1CA, SDK1, SMAD4, ZBTB6, CASP8, HMOX1, DLK1, RGS2, TERT, TGM1, CCKBR, FGFR3, ATG5,
NOC3L, VAV2, PPARA, CTSK, GPX1, MMP11, MFNG, PPP1R12A, PLK3, SPRY2, NF1, THBS1, KDR, IGFBP3, PDGFRA, BRS3, EDN1, TAC1, ENOX2, RAP1B, SPRY1, HCK, DCN, ARHGEF1, BDNF,
CRY1, NTF4, E2F3, BCL2L1, MCRIP2, NFAT5, TACC3, OGT, SOST, GBA1, ENPP2, M6PR, RPS6KA3, CCN1, EEF1A1P6, E2F5, POSTN, PRKDC, NPS, DNM2, DNMT1, SHH, MITF, MMP10, RGL4,
EIF2AK3, FOXM1, SHB, PIK3CB, SAXO6, CSDE1, RAP1GAP, GDF2, FGF8, PTGDS, NOTCH1, CTSS, NELL1, DYRK1A, VMA22, DCUN1D1, KLF10, NEXN, SH3PXD2A, CCDC6, CLCN3, NANOG, STAT5A, VEGFA, PRMT1,
GPX4, USP17L2, STRBP, ETV1, ABI1, MAP2K4, MMP1, IGFBP6, PTTG1, TOP1, FLNA, HIC1, MICALL2, CD4, CRY2, RNF185, ARHGDIA, PSG5, COXFA4, PTPRN2, BMP1, CAST, PAX3, EML4, HIF1A,
ETV6, KRT12, PPBP, TYK2, AHR, PLCB1, ACBD5, DUSP12, HNF4A, MECOM, MYH11, TPD52, HSPA9, LYN, ADM, YJU2, RAB40AL, WNT11, CDC42EP5, ANXA2, HSF1, PACSIN2, PLCL1, GRAP2, DOK3,
CDCA3, ACAP2, YY1, MAP2, CAV2, B9D1, GSTP1, LDLRAD4, ARHGEF10L, PML, PI3, ACKR1, NFIB, IARS1, TMEM108, FGF5, SLC3A2, EIF3H, MMP3, IGHV3-30, B4GALT6, S100A13, PLA2G4A, GPI, CAPN7,
HELZ, DEPDC1B, MST1, PTPN1, AR, NFIA, MDK, TOB2, MYBL1, LIPE, NPR2, CREG2, HELLS, PRKN, NTRK2, CAVIN1, WAS, PMP22, MAP2K3, SALL1, C1orf35, TNK2, SBNO1, TAF15, DOK1,
AFDN, MAZ, ARF1, FHOD1, FLT1, MAPT, DKK2, CCNA2, FILIP1, PLK1, FTH1, PLAG1, SLC2A1, BTC, SAT2, IQGAP1, HNRNPK, ROS1, BCL2, CASP9, FBLL1, GTF2B, TFAP2A, PRMT5, SMARCA4,
PGF, COL18A1, UHRF1, EIF3E, TAGLN, RARA, RPL32, NPPC, FTL, USP4, SERTAD2, GPX5, MEPE, MYF5, SGPL1, PDPK1, LDLR, NFYB, KANK4, CDC6, VASP, DENND4A, TGFB2, SERPINH1, TLK2,
PDIA3, EIF4G1, DECR1, JAG2, HSPA8, GADD45B, CDK9, STAT2, TYR, SMAD7, NFYA, UCK1, SUPT3H, RGS12, ANXA8L1, SMAD3, UCKL1, EREG, GAST, NCK2, GFI1, ABCC3, OGN, MYO16, MGAT5,
SH2D1B, TLCD3A, FURIN, MSRA, ARHGEF2, PTPRH, PPP2CA, CGB7, PABPC1, EIF2AK4, HMGA2, GCAT, PLGRKT, CGB5, YWHAB, WNT1, PER1, ALOX5, FGFBP1, CDA, HLF, RELCH, CD81, MAP4, STARD5,
PF4, TCF12, DDX19B, SERPINB6, ATF3, WNT2, FGF18, LRRC1, TICAM2, BMX, PLOD1, SDC1, RIPK1, CGB3, ADRB2, UCK2, MNX1, DCTN1, CGB8, ADAM12, H2AC20, EFNB1, CIRBP, H2AC18, H2AC19,
CCK, CDIPT, POLE4, PPP1R15A, ZNF689, TET1, NUDC, KLF12, HDAC3, AKAP9, DUSP8, TFE3, WWTR1, IRS2, H1-6, VILL, FGFR4, TEN1, THBS2, ZNHIT1, CYP1A1, HNRNPA1, FUS, F2R, TJAP1,
CALCA, BOP1, SPRYD3, CENPT, ADCYAP1, BGN, SLC23A2, PIK3R2, PLD2, SMYD3, GDNF, VPS72, ETNK1, SRPRA, MAP3K11, EMP2, EEF1A2, LYZ, C19orf33, AURKB, USF2, BECN1, SERPINB8, TAB3, CASZ1,
CDC42EP2, POLE3, SRI, SESN2, APEX2, CA2, DNTT, SNX25, CRISPLD1, PTPN6, E2F1, POLR1E, DLL1, RASGRP2, CUX1, BANF1, PTPRF, ITGB8, JDP2, BLK, PAPOLB, LEP, PTX3, DIRAS1, ITGB6,
SLIT1, TTL, EI24, DIAPH3, PIK3CG, KLF5, SPI1, IL4, MTHFD2, PPP1R26, CEP70, ENTR1, PBK, GLO1, TMA7, TAF13, MPZL1, ETF1, FASLG, EBF1, CDC42SE1, RGN, HMGCR, TBP, FOXP2,
TNFRSF12A, ACAP1, CDC42SE2, RIOK1, SKP2, RACGAP1, ITGA8, NISCH, SBF1, TIMP2, AEBP1, AREG, PARM1, SPHK1, DNASE1, PLA2G2A, LMNTD1, CREM, DCP2, MYLK, TGFBRAP1, DTD1, VCAN, SLC7A11, PLD1,
MCM2, SMARCA5, ID3, SUCLG2, PIGU, GIT1, HEBP2, IL17RD, ITGB7, COL5A2, PPIL1, ZFP36L1, MAPKAPK5, MKRN1, RGL3, E2F6, SLA, MRPL37, MOSPD1, SMURF1, MCM3, ANP32D, ROCK1, LTBP1, SCGB1D1,
AK6, TYMS, FGF6, SMAD9, ITGB4, BCAR1, STARD4, RNASE1, SGK1, EML1, MYL12A, KANK1, NUDT16, ID2, PLOD3, PBX2, MRPL41, GCNT1, PPP1CC, LRATD1, ITGA2, TRAF6, RALGPS2, TAF8, RAD17,
LRP6, ATF6, MYEOV, KRT81, PKD2, SDF4, PES1, CDCP1, PLOD2, ASGR2, VAV3, SELENOS, HNRNPD, ITCH, ALKBH5, PKM, HNRNPA3, NRCAM, PRDX1, PAX6, MAPK7, CD38, ZNF423, ASGR1, NUP98,
CNOT6L, PTGFR, PRKAR2B, KAT5, TRIM27, MCM9, CBX3, MCRS1, CSF2RA, EPB41, PTTG3P, CHCHD2, CXCL17, HLA-B, NOX1, IRS4, NRF1, RBM3, DDR2, CCND2, CARD17P, HSP90AB1, TPI1, AHNAK, DUSP3,
RIPK4, DUSP15, WT1, STK17A, CD55, MCM4, EARS2, CETN2, DUSP22, IFNB1, SKIL, ARF6, HSDL2, THRA, LTF, MTR, GGPS1, H1-2, ZNF706, AURKC, RASA3, RXRA, ATP5PB, HNF1A, SREBF1,
BBOX1, EVPL, EP300, E4F1, H2BC26, H2BC18, RPS6KA1, H2BC9, PLAAT4, H2BC5, SLC25A5, CYTH3, GCFC2, CTSD, TAT, CALR, H2BC1, RCN2, AQP5, UBAP2L, RALB, RPL34, DAP, PC, NCAM1,
FGF23, SWAP70, SSNA1, FKBP4, ANKRD28, KIF5B, OXGR1, SRSF2, SLC17A5, LGALS1, NFIL3, ARIH1, ABCA1, KLHL2, TAF1A, TAX1BP1, LAMP1, HOXB9, CHORDC1, LPXN, INPPL1, ADRB1, PDS5B, SLC25A16, MED8,
RSF1, ABCC1, PPP2CB, GCNT4, PPID, RETN, ITGB3, H2BC7, H2BC4, CD63, UPP1, MOSPD2, MGP, ARHGAP32, MPL, KDSR, IGFBP5, FGF3, VPS26B, RGS20, MLLT6, CNTLN, SCARB2, MIF, SESN1,
MEF2C, RAB19, ARFIP1, SPINK6, SMC3, BMPR2, DVL1, ADRA2C, CTNNB1, TRIP6, EIF5A, AP1M2, TMSB4X, CD151, CBLC, CCR5, ADAM19, G6PD, CHGB, PAK4, SERPINA4, SH3BP5, XRCC6, CREB3L2, ATIC,
ANLN, GFER, LPAR3, GOT2, AOC2, SPTBN1, SLU7, RARS1, ULK1, ICMT, H1-0, ARRB1, TNFSF10, PLIN1, USP42, RHOT2, PLCG2, NOCT, COPS5, RUFY1, MAPK12, CDC25C, IKBKB, HOXD9, BCR,
TRAM2, ANKRA2, TJP1, PDGFD, MYEF2, BAIAP2, DHPS, ADA, HPRT1, PFN2, KRT15, PNP, SOCS3, ICAM1, MRAS, ACTR3, WASL, DES, RNF11, FKBP1A, CDT1, TRIO, TMEM119, YES1, GADD45G,
PPFIBP1, NEFM, NLE1, MN1, ELANE, FADD, NUBP1, TMEM135, ST8SIA4, KCTD13, CREB3L3, RECK, KIF23, STC1, RAB2A, GRAP, SAPCD2, GUCY1B2, CARD16, GUCY1A2, MATR3, CCNA1, CENPF, PAK3, PPP2R5A,
PRCC, KRT86, AP3S1, FRZB, GPRIN1, CLU, GTF2I, RASA2, LIMK1, BMI1, FNDC3A, CHRAC1, PIN1, ITPR1, BTK, SLC4A10, EEF2K, BCL2L11, HK1, ENGASE, POLD2, MAP3K5, HOXC8, PAMR1, CTF1,
S100A4, RBBP6, PSMC5, LNPEP, KLF15, ST13, UBA1, STX4, SCD, PNPLA2, EHD1, SRSF1, DNAJC28, STXBP3, NRIP1, LPA, INPP5D, XPC, H6PD, SLC27A1, ADIG, LYRM1, CD36, NKRF, APOA1,
UCP1, LPIN1, SCARB1, STK11, CIDEC, GALNT12, SUV39H1, NAMPT, GCNT2, POLK, SLC19A1, GIPR, VAMP3, AOC3, PDE3B, C5AR2, FGF21, CRTC2, UCP2, S100B, SORBS1, AKT3, CCL2, SNRNP200, PDCD4,
ADIRF, VAMP2, FOXO1, HSD11B1, DVL2, SCD5, TCEA1, ELOVL3, KLF2, TBC1D4, VPS26A, ADD1, ACACA, YJU2B, NUTF2, ACSL1, GDI1, DHX36, DGAT1, STXBP4, SNAP23, LIMK2, AQP7, AXIN1, BAZ1B,
STX6, PLIN4, FAHD2A, HIPK2, MFN2, SERPINE1, TOP1MT, SIK2, ANGPTL4, APLP1, STAG1, IL11, KLF4, ADCY4, PPP1R3C, HCAR1, ADCY7, MAG, CD2AP, DNMT3A, ROCK1P1, NEK7, MSRB3, TRARG1, GDI2,
ADCY5, CARM1, PTK2B, PNLIP, NCR3, GPC3, PLIN2, SPRY3, ADCY1, OMA1, ADCY9, ADCY3, RTN3, ACLY, RHEB, CORO1B, RAMP2, DGAT2, SMR3A, DLX3, MC2R, CHN2, ABHD15, GCLC, EAF2,
CREB3, VPS29, SLC27A4, SORBS2, STUB1, CYP1B1, RARRES2, PID1, CISH, ADCY10, TLR4, CMKLR1, SORT1, ACTA1, IFI27L2, ADCY8, TRIM35, PLPP1, RAB18, ARRB2, SLC13A3, SNX2, TFAM, RBP4, ADCY6,
NCKIPSD, RANBP10, NEK6, SLC25A10, MTARC2, DLK2, RETSAT, ST8SIA6, GPD1, ITPRID2, ADIPOR1, MED6, PLEKHA1, ADIPOR2, ATG7, RALBP1, GALNT6, INSIG2, NCOR1, XBP1, FEZ1, UIMC1, TECR, LCOR, NSF,
IFNA7, ARHGEF19, TRIP10, AGT, ARHGAP9, SRSF5, SNX1, PYCR1, RAN, MC5R, ARID5B, GSPT2, TUBA1B, WDR45, SLC2A4, HCAR2, PROM2, IQGAP3, IFNA6, CLIP3, UBXN11, DIXDC1, MFAP5, GSPT1, UHRF2,
GATA2, POLG2, PLEKHA2, VPS35, TBC1D1, XRN1, RAMP3, G0S2, C1QTNF3, TFAP2B, AP2B1, ALG11, RPL11, NSMAF, APOC3, PIK3CA, KLF6, INSIG1, HUS1, RPS27, SREBF2, AGPAT1, ARHGAP26, HCLS1, REPIN1,
SH2B2, RPS6KA5, ROMO1, TAP1, LGALS12, PPARGC1A, STX16, CREB3L4, DCP1A, DPPA3, NR1H3, MED1, EIF4B, CPT1A, MYO1E, DPEP3, ARHGAP31, MYO1C, COPZ1, IFNA10, TUBA1C, SERTAD1, ASB6, ANXA1, CDK10,
DOC2B, PDE4A, RAMP1, HDAC4, SETD7, FGD4, PTGR3, RPN2, DPEP2, PLEKHO1, KLF3, MSRB2, RALGAPA2, IL24, CCDC80, SIK1, PDZD2, PNPLA3, LPIN2, PPP2R3A, BSCL2, UBR2, AZGP1, WIPI1, LPAR4,
SON, PDCD6IP, KLB, VAMP1, RPSA, DLX2, SIAH2, HDAC6, IFNA8, ZC3H12A, AGPAT2, PACSIN3, GLUL, TMEM182, LGI3, XPA, PRMT6, DNPH1, FNDC3B, PIWIL2, DUSP9, GALNT7, REV1, GHRL, FIGNL1,
ELAVL2, TSC2, MAP6, NAP1L1, PHB1, SENP1, FFAR4, APOL1, RRM2B, FGD1, BMP8B, MKNK2, SP100, GFPT1, FNTA, EEA1, SGK3, LNX2, CELA1, ACTL6A, MFF, RAB40C, GPAT3, PPARD, NFE2L3,
RIPK3, ACP2, INPP5E, LIFR, GRB10, ERO1A, PIK3R3, TLR2, ATP5PD, POLB, MIR21, SPP2, PPIP5K1, MTA1, WNT8B, S1PR4, TMED2, LPIN3, CCT5, ARL4A, OGDH, FFAR3, GALNT1, PSEN1, STIM2,
PANK3, FUT8, SEC61A1, TXNDC17, FBXO9, PAK2, GGA2, MS4A3, JAZF1, UCMA, QSOX1, NOD1, AHRR, WWOX, EIF2B5, RPN1, SF1, MORC2, PARP2, ARFRP1, SELPLG, FPR1, HMGA1, CYP19A1, SIN3A,
CREBL2, BRD8, TERF1, ZFP36L2, PKDCC, RAPGEF3, ALDH6A1, QRFP, GOLGA3, FUT4, TRIM15, LIPI, BTBD1, BSG, TRIM10, EHBP1, GINS1, TNFRSF11A, NT5C1A, ARSD, INTS6, EHD2, TRIM24, FST, TRRAP,
GIP, MELTF, KLK15, GALNT3, HLA-G, SLC25A19, MPEG1, SHC1, REV3L, FAU, CLEC3B, DUSP16, KRT19, TSHR, LMAN1, PCDH8, MAP3K7, DVL3, KCNU1, SLC52A2, OMD, SESN3, TAB1, ASPSCR1, CITED2,
MELK, TMEM176B, TRIM26, SIAH1, HDAC2, ATF1, MOCOS, SACK1H, MLXIPL, DDX6, GLRX5, DCLK3, EAPP, IQGAP2, THRAP3, SLC25A18, ARSL, NDUFB11, EXOC7
